12618198-Table1
Homo sapiens, Harmonizome dataset GeneSigDB Published Gene Signatures

Study: PMID:12618198
Link: http://genesigdb.org/genesigdb/signaturedetail.jsp?signatureId=12618198-Table1
Set type: PubMedID
Association: gene-PubMedID associations by PubMedID of publication reporting gene signature
Measurement: association by data aggregation

Genes (39):
- MAOB (monoamine oxidase B)
- STIL (STIL centriolar assembly protein)
- MGLL (monoglyceride lipase)
- NMU (neuromedin U)
- CES2 (carboxylesterase 2)
- CRYAB (crystallin alpha B)
- ZNF273 (zinc finger protein 273)
- MX2 (MX dynamin like GTPase 2)
- GPD1L (glycerol-3-phosphate dehydrogenase 1 like)
- CKMT1A (creatine kinase, mitochondrial 1A)
- RUNX1 (RUNX family transcription factor 1)
- CD1A (CD1a molecule)
- DHCR24 (24-dehydrocholesterol reductase)
- KRT4 (keratin 4)
- CXCR2 (C-X-C motif chemokine receptor 2)
- FGF8 (fibroblast growth factor 8)
- ALDH3A2 (aldehyde dehydrogenase 3 family member A2)
- KANK1 (KN motif and ankyrin repeat domains 1)
- COX5B (cytochrome c oxidase subunit 5B)
- TPBG (trophoblast glycoprotein)
- LGALS7B (galectin 7B)
- CTSL (cathepsin L)
- FTL (ferritin light chain)
- ERBB3 (erb-b2 receptor tyrosine kinase 3)
- PLA2G7 (phospholipase A2 group VII)
- CXCL2 (C-X-C motif chemokine ligand 2)
- ALDH9A1 (aldehyde dehydrogenase 9 family member A1)
- TOMM34 (translocase of outer mitochondrial membrane 34)
- PLAU (plasminogen activator, urokinase)
- TYRO3 (TYRO3 protein tyrosine kinase)
- DNASE1L3 (deoxyribonuclease 1L3)
- CDH17 (cadherin 17)
- DBI (diazepam binding inhibitor, acyl-CoA binding protein)
- CYP2C9 (cytochrome P450 family 2 subfamily C member 9)
- TCF20 (transcription factor 20)
- HSP90AA1 (heat shock protein 90 alpha family class A member 1)
- FAT1 (FAT atypical cadherin 1)
- TNR (tenascin R)
- KIFAP3 (kinesin associated protein 3)
